# gibberellin transmembrane transporter activity

Organism: Arabidopsis thaliana
Source: Gene Ontology annotations
Aspect: molecular function
Evidence codes: IDA direct assay

Enables the transfer of gibberellin from one side of a membrane to the other.

Genes annotated directly (2):
- SWEET14 (Nodulin MtN3 family protein): enables, IDA PMID:27782132
- SWEET13 (Nodulin MtN3 family protein): enables, IDA PMID:27782132

Identifier: GO:1905201
Parent terms: is a carboxylic acid transmembrane transporter activity; is a lipid transmembrane transporter activity
